ZNF878 (zinc finger protein 878)
Homo sapiens, ChEA3 tissue library, fibroblast

Content: genes co-expressed with the factor in samples of this tissue

Co-expressed genes (300):
PPP1R2P1, TMEM167AP1, CTD-2006C1.10, SKOR1, RP11-11M20.2, RBPJP7, RP11-111F5.6, RP11-351O1.4, BNIP3P25, GLULP6, OR2AE1, RP11-776K3.1, RP11-225N10.3, BRIX1P1, CFAP95, MTND4P13, RP11-91P24.1, PSMA2P3, SH3GL2, PMPCAP1, RP4-669P10.19, RP11-440D17.5, TBX19, ZNF525, AQP4,
BEND4, CCDC88C, RP11-831F12.3, RP11-802O23.4, LIN28A, CECR2, RP11-255H23.2, GRID2, FHIP1A, RP11-34P13.16, PREX2, CTD-2122P11.1, RP13-16H11.9, PRKCQ, FAM169A, CXADR, PPP1R16B, SALL4, BNIP3P9, ZNF571, KIF21B, RP11-674I16.1, N4BP3, PIM2, ZFP42,
TRIM71, P2RY1, GCNT2, SEMA6A, SNRPN, STK26, SALL2, TUBB2B, OBSCN-AS1, TTLL6, CORO2A, NANOG, ARL5AP2, LCK, ADGRV1, TC2N, FAM187A, H1-3, ACVR2B, HSP90AB1, IL17RD, LINC02572, AC009237.11, F11R, SNX18P3,
PLA2G3, JARID2, IGF2BP1, VASH2, CD24, LIN28B, MYCN, TUNAR, AIF1L, TAFA4, MDN1, ZNF732, CRIPTO, AP1M2, TMEM125, ENTREP1, RIMS4, SINHCAF, CTD-2561J22.2, RP11-554D14.2, IGSF21, CACNA1B, TET1, KLHDC7A, TCP11X1,
CHEK2, RAB11FIP4, PLGLA, CBX2, RP5-862P8.2, KIRREL2, KDF1, DNMT3B, EIF4A2P5, TRIM24, USP44, IQGAP2, ESRP1, KLKB1, ZNF121, CRIP3, CTC-512J14.5, AASS, FOXO1, SORL1, POLR3G, SEPHS1, RBM47, PHC1, GPRIN2,
FZD3, ADD2, MYL12AP1, L1TD1, IGF2BP3, CBLC, RPS6KA1, MYL6P4, UGT3A1, NUP205, GABRB3, TENT5B, WNK3, VWDE, EPHA1, DENND1C, NBEAL2, GLDC, ORC1, FGFR2, LRATD2, MSH2, CDH3, ARFGEF3, RPL39L,
RP11-168P6.2, RP11-182I10.2, RCC2, MTND4P10, G3BP1, HMGCR, TJP3, RNF182, FGF19, CD164L2, KCNG3, VRTN, TTC9, PNMA3, TAF4B, STRBP, PALD1, PSIP1, HOOK1, CCDC141, COX6CP12, CAMKV, PPM1B, PCSK9, CARD11,
CGNL1, MAP7, SOX13, PROKR1, METTL24, JADE1, LLGL2, TEX15, PLCB2, RIMS3, CCNB1IP1, ATCAY, RESF1, MAL2, TDRKH, KDM6A, HSPD1, RP11-240B13.2, NLN, CALB1, UGP2, CRYGEP, GCSHP3, CATSPER4, KLHL23,
KCNK5, GRB7, RP11-510M2.4, FGFR4, PASK, GRK3, UBE2CP1, CNMD, LRPPRC, ZNF850, ZNF678, GLS2, RAB19, TRDN, ZNF681, NUP155, TIA1, SIT1, PAK1, RCOR2, COBL, MPP2, SCG3, BUB1B, ZNF204P,
ZNF730, WSCD1, HAUS4, PDZD4, PLEKHG4B, ZNF738, RAB3C, DUX4L34, EPB41L4B, USP9X, TICRR, PIF1, NANOGP2, ZNF695, ARHGAP4, SET, PLAAT5, SMPDL3B, PAWR, HOXB13, MFSD6L, RP11-344N10.4, CTD-2022H16.3, RP11-163O19.8, NLGN4X,
PAIP2B, PHLPP1, RYR2, RP11-313J2.1, AHCY, SPINT1, MAT1A, MCM3, USP28, MOCS3, GALNT17, DEPDC1B, WDHD1, NMRK2, TERF1, NKX1-2, DCP2, C11orf40, CEP85, CPVL, AIFM3, NASP, CHST4, HTR7, ZSCAN10,
RP11-101O6.2, PKIB, TMEM151B, ARID3B, PRSS45P, SELENOI, NLRP7, MED12L, ZNF43, HELLS, MAP3K9, PROK2, AFDN, RPL7P44, DNA2, EPB41, RBPJP5, CLDN7, HTR2C, ZNF107, PPAT, SYT6, KNOP1, GABRA5, NANOGP8
